Organism: Homo sapiens
Source: ChEA3 tissue library, lung
Content: genes co-expressed with the factor in samples of this tissue

Co-expressed genes (300):
ZAP70, ITGA4, STAT4, IKZF3, CLEC2D, IKZF1, PTPRC, SEPTIN1, PSTPIP1, GPR174, PARP8, TRAF3IP3, CD3E, CD2, ZNF831, STK17B, CORO1A, TBC1D10C, SH2D1A, NLRC3, RASAL3, CD8A, EMB, GZMM, TRBC2,
TRAC, KLRC4-KLRK1, MAP4K1, SCML4, CAMK4, CD8B, PTPN22, SIT1, LCK, TRAT1, GVINP1, GPR171, PTPRCAP, CD48, CXCR4, AC013264.1, CCR5, ARHGAP15, PYHIN1, ANKRD44, CD5, KLRK1, IPCEF1, ACAP1, LIME1,
SP140, ITK, PDCD1, PPP2R5C, ARHGAP9, CD3G, NLRC5, CD3D, GZMK, ARAP2, THEMIS, SKAP1, SAMD3, FCMR, CCL4, LIMD2, CBLB, GAB3, JAK3, DEF6, KLRG1, TMC8, UBASH3A, RESF1, GIMAP1-GIMAP5,
HCST, CD69, CYFIP2, APBB1IP, PTPN7, CD96, STK4, APOBEC3G, DENND2D, RP11-75L1.2, HERPUD2, ARRDC5, KLRC4, ABCD2, RASA2, GIMAP4, IL10RA, RAC2, ITGAL, CD84, KLF12, TNFSF8, DENND1C, ARHGAP45, ARHGAP30,
SLAMF7, PRKCQ, APOBEC3H, GZMH, IL7R, PVRIG, GIMAP7, LEPROTL1, TRBC1, SASH3, TIGIT, PTPN4, RASGRP1, CXCR6, TMEM229B, NFATC2, ITGB7, INPP5D, TOMM20P2, SLA, AGAP2, CXCR3, CD27, SH2D2A, EVI2A,
SELPLG, ZFYVE28, CD37, TRGC2, GNG2, RCSD1, NELL2, IFITM1, AOAH, LTB, JAKMIP1, GZMA, CEP85L, OXNAD1, NKG7, RP11-1094M14.8, SNX20, ICAM3, P2RY10, AKNA, ARHGAP25, SP4, HCLS1, PATL2, GBP5,
RAPGEF6, PRKACB, FCRL6, IL16, CD200R1, ADGRG5, FCRL3, LY9, FGD3, CD28, ABI3, CDC14A, RGS14, CNOT6L, BTN3A1, RHOH, PIK3IP1, ARHGEF6, P2RY8, PRDM1, RNF125, C16orf54, FYB1, RP4-583P15.14, GIMAP1,
FASLG, RP11-693N9.2, TRAV17, TRAV19, TRBV7-9, SLFN12L, GIMAP2, TAGAP, TRAV12-2, MCOLN2, ICOS, RBL2, ZNF800, MGAT4A, ATF7IP, PRKCH, CTB-133G6.1, RGS1, TRBV20-1, LSP1, RORA, DOCK10, EOMES, IL32, CDC42SE2,
MATK, IL27RA, SIDT1, CRTAM, SOCS1, CD6, CD247, ITM2A, IL21R, SIRPG, LAX1, WNT1, FTH1P22, FYN, CRLF3, IFNG, ARHGEF3, LAG3, CLECL1, MYO1G, IL2RB, RASSF1, MBP, ZNF683, APOBEC3C,
PDE3B, TRBV6-1, KCNAB2, TRAV26-1, CYTH4, GPR68, PPP2R2B, LCP1, GIMAP5, EVI2B, CASP8, DOCK8, CELF2, TRAF5, CD53, TRAV9-2, TTC24, LEF1, PDCD4, SARAF, SLAMF1, RP11-217O12.1, HNRNPA1P34, MCUB, STK10,
IGHV1OR15-1, RP11-294C11.4, GPRIN3, PPM1M, KIF21B, PTGER4, AL078584.1, LAT, TRAV21, ARPC2, TENT5C, RNF166, TBX21, APOBEC3D, E2F3P1, RP11-686D22.10, TRAV3, CTSW, PTGDR, SPATA13, TMC6, ELF1, GPR65, PRF1, RCAN3,
TRBV13, BTG1, TOX, DOCK2, LCP2, SPN, SLAMF6, TRGV2, FAM120B, ITGAE, WIPF1, ARHGDIB, ZFP36L2, GZMB, CTC-432M15.3, PDE4B, RP11-705C15.2, KLHL28, PIK3CD, CD52, CCL5, ARHGAP4, TRAV12-1, CYLD, TRAV14DV4

Transcription factor: BCL11B (BCL11 transcription factor B)
